Onychomys torridus: curated Gene Ontology annotations
Source: UniProt-GOA
Evidence codes: ISS sequence or structural similarity

voltage-gated sodium channel activity (molecular function, GO:0005248)
- Scn10a (Sodium channel protein type 10 subunit alpha): enables, ISS

melanosome organization (biological process, GO:0032438)
- Apoe (Apolipoprotein E): involved in, ISS

membrane depolarization during action potential (biological process, GO:0086010)
- Scn10a: involved in, ISS

extracellular exosome (cellular component, GO:0070062)
- Apoe: located in, ISS

extracellular region (cellular component, GO:0005576)
- Apoe: located in, ISS

extracellular vesicle (cellular component, GO:1903561)
- Apoe: located in, ISS

multivesicular body, internal vesicle (cellular component, GO:0097487)
- Apoe: located in, ISS

plasma membrane (cellular component, GO:0005886)
- Scn10a: located in, ISS; is active in, ISS
